# trophectodermal cell differentiation

Organism: Rattus norvegicus
Source: Gene Ontology annotations
Aspect: biological process
Evidence codes: IEA electronic annotation; ISO sequence orthology

The process in which a relatively unspecialized cell acquires the specialized features of a trophectoderm cell.

Genes annotated directly (1):
- Tfap2c (transcription factor AP-2 gamma): acts upstream of or within, ISO | involved in, ISO

Genes annotated directly: involved in, IEA; ISO (4):
- Cnot1 (CCR4-NOT transcription complex, subunit 1)
- Cnot2 (CCR4-NOT transcription complex, subunit 2)
- Cnot3 (CCR4-NOT transcription complex, subunit 3)
- Hand1 (heart and neural crest derivatives expressed 1)

Genes annotated directly: acts upstream of or within, ISO (16):
Ada, Bysl, Cdh1, Cdx2, Cited2, Ctr9, Eomes, Foxd3, Hopx, Junb, Nodal, Pou5f1, Rbm46, Sp1, Sp3, Srf

Further genes annotated to more specific terms (3):
- Cul3 (cullin 3)
- Esrrb (estrogen-related receptor beta)
- Tead4 (TEA domain transcription factor 4)

Identifier: GO:0001829
Synonyms: trophectoderm cell differentiation
Parent terms: is a cell differentiation; part of blastocyst formation
Child terms with annotated genes: trophectodermal cell fate commitment (1); trophectodermal cellular morphogenesis (3)
